Gene group: FHF complex
Species: Homo sapiens
Database: HGNC gene groups
Description: The FHF complex may function to promote vesicle trafficking and/or fusion via the homotypic vesicular protein sorting complex (the HOPS complex) References: PMID:18799622, PMID:32073997, PMID:27559088.
Identifier: HGNC group 2012

Members (8):
- FHIP1A (FHF complex subunit HOOK interacting protein 1A)
- AKTIP (AKT interacting protein)
- HOOK1 (hook microtubule tethering protein 1)
- HOOK2 (hook microtubule tethering protein 2)
- FHIP1B (FHF complex subunit HOOK interacting protein 1B)
- FHIP2A (FHF complex subunit HOOK interacting protein 2A)
- FHIP2B (FHF complex subunit HOOK interacting protein 2B)
- HOOK3 (hook microtubule tethering protein 3)
